Disseminated Intravascular Coagulation
Homo sapiens, Comparative Toxicogenomics Database

Identifier: MESH:D004211

Marker or mechanism genes (6):
- F2 (coagulation factor II, thrombin): PMID 1894189
- F3 (coagulation factor III, tissue factor): PMID 20642682, 7740478, 9134660
- F7 (coagulation factor VII): PMID 16159073
- OXT (oxytocin/neurophysin I prepropeptide): PMID 15547535
- PROC (protein C, inactivator of coagulation factors Va and VIIIa): PMID 18376272
- SERPINC1 (serpin family C member 1): PMID 6233579, 8810955, 9637888

Therapeutic target genes (2):
- THBD (thrombomodulin): PMID 9134660
- SERPINC1 (serpin family C member 1): PMID 6233579, 8810955, 9637888
